# pertussis toxin-insensitive ccr5 signaling in macrophage

Organism: Homo sapiens
Source: Harmonizome dataset Biocarta Pathways
Set type: pathway
Association: protein-pathway associations from curated pathways
Measurement: association by literature curation

Genes (9):
- CCL2 (C-C motif chemokine ligand 2)
- CCL4 (C-C motif chemokine ligand 4)
- CCR5 (C-C motif chemokine receptor 5)
- CXCL12 (C-X-C motif chemokine ligand 12)
- CXCR4 (C-X-C motif chemokine receptor 4)
- FOS (Fos proto-oncogene, AP-1 transcription factor subunit)
- GNAQ (G protein subunit alpha q)
- JUN (Jun proto-oncogene, AP-1 transcription factor subunit)
- PLCG1 (phospholipase C gamma 1)

Link: http://cgap.nci.nih.gov/Pathways/BioCarta/h_Ccr5Pathway
